Organism: Homo sapiens
Source: miEAA, GO Annotations indirect mature

microRNAs (147):
hsa-miR-93-5p, hsa-miR-603, hsa-miR-16-5p, hsa-miR-4758-3p, hsa-miR-615-5p, hsa-miR-1236-3p, hsa-miR-3911, hsa-miR-2909, hsa-miR-5699-5p, hsa-miR-211-5p, hsa-miR-520h, hsa-miR-5692c, hsa-miR-4724-5p, hsa-miR-532-3p, hsa-miR-4457, hsa-miR-4507, hsa-miR-3199, hsa-miR-369-3p, hsa-miR-296-3p, hsa-miR-6748-5p, hsa-miR-124-3p, hsa-miR-3925-3p, hsa-miR-519d-5p, hsa-miR-4691-5p, hsa-miR-188-3p,
hsa-miR-328-3p, hsa-miR-548e-5p, hsa-miR-192-5p, hsa-miR-4667-3p, hsa-miR-181a-5p, hsa-miR-1913, hsa-miR-484, hsa-miR-4789-5p, hsa-miR-8052, hsa-miR-6759-5p, hsa-miR-5590-3p, hsa-miR-4753-3p, hsa-miR-125b-5p, hsa-miR-4469, hsa-miR-876-5p, hsa-miR-1272, hsa-miR-204-5p, hsa-miR-7111-3p, hsa-miR-660-3p, hsa-miR-6832-3p, hsa-miR-5694, hsa-miR-340-5p, hsa-miR-3936, hsa-miR-148b-3p, hsa-miR-452-3p,
hsa-miR-374a-5p, hsa-miR-190a-3p, hsa-miR-5692b, hsa-miR-365a-5p, hsa-miR-511-5p, hsa-miR-6791-3p, hsa-miR-4496, hsa-miR-4789-3p, hsa-miR-1277-5p, hsa-miR-10a-5p, hsa-miR-5002-3p, hsa-miR-6792-3p, hsa-miR-147a, hsa-miR-5695, hsa-miR-497-3p, hsa-miR-6818-5p, hsa-miR-1238-3p, hsa-miR-1322, hsa-miR-7158-3p, hsa-miR-581, hsa-miR-29a-3p, hsa-miR-3941, hsa-miR-6836-3p, hsa-miR-4685-3p, hsa-miR-644a,
hsa-miR-335-3p, hsa-miR-6882-3p, hsa-miR-642a-5p, hsa-miR-1470, hsa-miR-329-3p, hsa-miR-5195-3p, hsa-miR-6890-5p, hsa-miR-545-3p, hsa-miR-6793-3p, hsa-miR-145-5p, hsa-miR-670-3p, hsa-miR-9-5p, hsa-miR-6867-3p, hsa-miR-365b-5p, hsa-miR-3189-5p, hsa-miR-4277, hsa-miR-8065, hsa-miR-320a-3p, hsa-miR-142-5p, hsa-miR-4422, hsa-miR-4287, hsa-miR-515-5p, hsa-miR-6749-3p, hsa-miR-519e-5p, hsa-miR-3613-3p,
hsa-miR-4673, hsa-miR-130b-5p, hsa-miR-212-3p, hsa-miR-3167, hsa-miR-142-3p, hsa-miR-4639-3p, hsa-miR-4291, hsa-miR-5193, hsa-miR-877-3p, hsa-miR-5584-3p, hsa-miR-6881-3p, hsa-miR-26b-5p, hsa-miR-6780a-3p, hsa-miR-487a-3p, hsa-miR-6829-3p, hsa-miR-499b-5p, hsa-miR-362-3p, hsa-miR-6778-3p, hsa-miR-6793-5p, hsa-miR-4645-5p, hsa-miR-335-5p, hsa-miR-4668-5p, hsa-miR-23a-5p, hsa-miR-16-2-3p, hsa-miR-6734-3p,
hsa-miR-374b-5p, hsa-miR-23b-5p, hsa-miR-889-3p, hsa-miR-519c-3p, hsa-miR-181a-2-3p, hsa-miR-4494, hsa-miR-640, hsa-miR-4539, hsa-miR-222-3p, hsa-miR-3940-5p, hsa-miR-7113-3p, hsa-miR-8485, hsa-miR-4635, hsa-miR-324-3p, hsa-miR-7704, hsa-miR-6839-3p, hsa-miR-195-3p, hsa-miR-5011-5p, hsa-miR-1288-3p, hsa-miR-607, hsa-miR-4330, hsa-miR-659-5p

microRNA set: organic anion transport (GO:0015711)
